# GO0030496 midbody

Organism: Mus musculus
Source: miEAA, miRWalk GO mature

microRNAs (27):
mmu-miR-149-5p, mmu-miR-30e-5p, mmu-miR-34b-5p, mmu-miR-204-5p, mmu-miR-127-3p, mmu-miR-541-5p, mmu-let-7b-5p, mmu-miR-301b-3p, mmu-miR-26a-5p, mmu-miR-15a-5p, mmu-miR-758-3p, mmu-miR-425-5p, mmu-miR-340-5p, mmu-miR-136-5p, mmu-miR-466h-5p, mmu-miR-17-5p, mmu-miR-19b-3p, mmu-miR-324-3p, mmu-miR-1a-3p, mmu-miR-190a-5p, mmu-miR-124-3p, mmu-miR-223-3p, mmu-miR-24-3p, mmu-miR-133a-3p, mmu-miR-9-5p,
mmu-miR-451a, mmu-miR-181a-5p
